Organism: Homo sapiens
Source: Enrichr library Rare Diseases AutoRIF ARCHS4 Predictions
Set type: genes associated with a disease
Resource: https://amp.pharm.mssm.edu/geneshot/

Genes (200):
EHBP1L1 TRAF1 NINJ1 PSAP TNFRSF14 CYTH1 IGF2R EFHD2 GNAI2 MOGS STAT5A OSCAR LASP1 APH1A TRAPPC10 ANAPC2 STXBP2 NCF2 SLC15A3 CTSZ ANXA11 HIRA ICAM1 GAK FLII
ARAP1 TYK2 DNM2 AP5B1 PIM3 MINK1 USF2 CAPNS1 SRC ABCC1 KLF16 MAN2B1 TGOLN2 NADK GRAMD1A SLC38A10 RXRA ARHGEF2 SQOR LCP1 NUCB1 WDR81 PLEKHO2 PPIF SURF4
SMG5 FURIN CCDC71 STX11 MAFG MGAT1 GRINA SEPTIN9 ABCD1 SART1 GRK2 CSK CLCN7 GRN FMNL1 ACSL1 FBRS LRP10 PI4K2B MAP3K11 ATXN2L ISY1-RAB43 DCAF15 NFKB1 PARP10
AKT1 EHD1 SDF4 TBC1D2B RNF19B RPS6KA1 SBNO2 CREG1 CTDSP1 AP1B1 TLN1 MSN CAPZB TNIP1 TPD52L2 TOM1 SPI1 SIRPA BCL3 SZRD1 MAP2K3 IKBKG VASP SEC61A1 GMIP
LILRB2 OGFR HLA-A ZC3H12A TAOK2 NAGLU TAP1 RAB5C GANAB ZNF865 ATXN7L3 MYO1G PHRF1 KLF13 PBX2 TNFRSF1A TCIRG1 PLEKHM2 ERF KHNYN STK40 ZDHHC5 MAPKAPK2 TMBIM1 RPS6KA4
CCR1 CHPF2 MYO9B LAPTM5 PACSIN2 RAPGEF1 EMILIN2 U2AF2 ARHGEF11 DENND4B EML3 SUPT6H IFNGR2 GAA DIAPH1 TRAPPC14 ELL P4HB TRIM25 RHOG SH3BP5L NFKB2 ACTR2 ZNF710 CSNK1G2
HCK PRKCD AP5Z1 BAX UNC93B1 UPF1 CMTR1 MYH9 ZYX MOB3C TICAM1 LGALS9 WDR1 PPP1R9B CEBPB SH3BP1 CLPTM1 PPP1R18 TNFAIP2 GATAD2A LAMP1 PNPLA6 CYBA TFE3 TLR2
GNB2 PPP6R1 PIK3R5 TNFRSF1B USP19 SLC43A3 ELF4 CHMP4B FCGRT PTPN1 PICALM NOP9 XAB2 TMEM259 BAG6 TYMP STAT6 SUN2 TMEM127 REXO1 RAB35 CHST11 PILRA RELB TGFB1

Gene list: Cutaneous mastocytosis
